# BRIGATINIB

Organism: Homo sapiens
Source: DGIdb

Targets (9):
- EGFR (epidermal growth factor receptor): inhibitor; CIViC, ChEMBL, GuideToPharmacology, MyCancerGenomeClinicalTrial
- IGF1R (insulin like growth factor 1 receptor): inhibitor; GuideToPharmacology
- FLT3 (fms related receptor tyrosine kinase 3): JAX-CKB
- ALK (ALK receptor tyrosine kinase): inhibitor; CGI, CIViC, COSMIC, ChEMBL, FDA, GuideToPharmacology, JAX-CKB, MyCancerGenome, MyCancerGenomeClinicalTrial, OncoKB, PharmGKB, TALC, TTD
- ROS1 (ROS proto-oncogene 1, receptor tyrosine kinase): CIViC, JAX-CKB
- TP53 (tumor protein p53): JAX-CKB
- FGFR1 (fibroblast growth factor receptor 1): JAX-CKB
- INSR (insulin receptor): inhibitor; GuideToPharmacology
- EML4 (EMAP like 4): JAX-CKB
